Organism: Mus musculus
Source: TFLink, small-scale evidence

Targets (1):
- Col11a2 (collagen, type XI, alpha 2): inferred by curator [TRRUST]; PMID 12024037, 29087512

Transcription factor: Zfp263 (zinc finger protein 263)
